Tumor cell, Skin, Cutaneous T cell lymphoma
Homo sapiens, CellMarker 2.0

Cell Ontology: CL:0001063
Papers: Immune cell topography predicts response to PD-1 blockade in cutaneous T cell lymphoma. Nature communications 2021 (PMID 34795254)
Tissue: Skin
Condition: Cutaneous T cell lymphoma

Marker genes (1):
- CD4 (CD4 molecule): experiment (PMID 34795254)
